# linear elements absent from cell

Organism: Schizosaccharomyces pombe
Source: PomBase single-locus phenotype annotations

A physical cellular phenotype in which linear elements are absent from the cell.

Genes whose perturbation gives this phenotype (3):
- rec10 (meiotic recombination protein Rec10): rec10-155 (unknown, Not assayed or wild type, microscopy) PMID:15226405; rec10delta (deletion, microscopy) PMID:12665553
- rec8 (meiotic cohesin complex kleisin subunit Rec8): rec8-110 (unknown, Not assayed or wild type, cell growth assay) PMID:10207075; rec8(1-134) (partial_amino_acid_deletion, Not assayed or wild type, cell growth assay) PMID:10207075
- rep1 (MBF transcription factor activator Rep1): rep1delta (deletion, microscopy) PMID:12665553

Identifier: FYPO:0004665
Synonyms: absent linear elements; linear elements absent
Parent terms: is a linear elements present in decreased numbers
